GO term: mechanosensitive monoatomic cation channel activity
Species: Danio rerio
Database: Gene Ontology annotations
Description: Enables the transmembrane transfer of a monoatomic cation by a channel that opens in response to a mechanical stress.
Identifier: GO:0140135
Synonyms: mechanically-gated cation channel activity
Parent terms: is a monoatomic cation channel activity; is a mechanosensitive monoatomic ion channel activity
Aspect: molecular function
Evidence codes: IBA biological aspect of ancestor

Genes annotated directly (1):
- piezo1 (piezo type mechanosensitive ion channel component 1 (Er blood group)): enables, IBA
